resistance to sodium chloride and sodium dodecyl sulfate
Schizosaccharomyces pombe, PomBase single-locus phenotype annotations

An increased chemical resistance phenotype observed in the vegetative growth phase of the life cycle in which cells grow in the presence of higher concentrations of sodium chloride and sodium dodecyl sulfate than normal.

Identifier: FYPO:0009089
Synonyms: resistance to sodium chloride and SDS; resistance to sodium chloride and SDS during vegetative growth; resistance to sodium chloride and SDS in combination; resistance to sodium chloride and sodium dodecyl sulfate during vegetative growth; resistance to sodium chloride and sodium dodecyl sulfate in combination; resistant to sodium chloride and SDS
Parent terms: is a increased resistance to chemical during vegetative growth

Genes whose perturbation gives this phenotype (105):
- dbl2 (DNA recombination protein Dbl2): dbl2delta (deletion, cell growth assay) PMID:37787768
- rei1 (ribosome biogenesis protein): rei1delta (deletion, cell growth assay) PMID:37787768
- ski3 (Ski complex TPR repeat subunit Ski3): ski3delta (deletion, cell growth assay) PMID:37787768
- cbp1 (ARS-binding protein Cbp1): cbp1delta (deletion, cell growth assay) PMID:37787768
- ker1 (DNA-directed RNA polymerase I complex subunit Ker1): ker1delta (deletion, cell growth assay) PMID:37787768
- clr5 (silencing factor Clr5): clr5delta (deletion, cell growth assay) PMID:37787768
- rpp203 (ribosomal protein P2): rpp203delta (deletion, cell growth assay) PMID:37787768
- alg6 (glucosyltransferase Alg6): alg6delta (deletion, cell growth assay) PMID:37787768
- sec28 (coatomer epsilon subunit protein): sec28delta (deletion, cell growth assay) PMID:37787768
- dsc2 (Dsc E3 ligase complex subunit Dsc2): dsc2delta (deletion, cell growth assay) PMID:37787768
- yta12 (m-AAA protease Yta12): yta12delta (deletion, cell growth assay) PMID:37787768
- rpl3202 (60S ribosomal protein eL32): rpl3202delta (deletion, cell growth assay) PMID:37787768
- rps002 (40S ribosomal protein S0B): rps002delta (deletion, cell growth assay) PMID:37787768
- SPOM_SPAC8E11.06 (uncharacterized protein): SPAC8E11.06delta (deletion, cell growth assay) PMID:37787768
- ppr2 (PPR repeat-containing protein Ppr2): ppr2delta (deletion, cell growth assay) PMID:37787768
- SPOM_SPBC1703.13C (inorganic phosphate transporter): mir1delta (deletion, cell growth assay) PMID:37787768
- cox9 (cytochrome c oxidase subunit VIIa): cox9delta (deletion, cell growth assay) PMID:37787768
- rpl803 (60S ribosomal protein uL2): rpl803delta (deletion, cell growth assay) PMID:37787768
- mex67 (nucleoporin Mex67): mex67delta (deletion, cell growth assay) PMID:37787768
- SPOM_SPAP8A3.07C (phospho-2-dehydro-3-deoxyheptonate aldolase): aro3delta (deletion, cell growth assay) PMID:37787768
- rps502 (40S ribosomal protein uS7): rps502delta (deletion, cell growth assay) PMID:37787768
- nrm1 (protein nrm1): nrm1delta (deletion, cell growth assay) PMID:37787768
- mus7 (DNA repair protein Mus7/Mms22): mus7delta (deletion, cell growth assay) PMID:37787768
- nud3 (nuclear movement protein nudc): nud3delta (deletion, cell growth assay) PMID:37787768
- rec14 (Ski complex WD repeat subunit Ski8): rec14delta (deletion, cell growth assay) PMID:37787768
- SPOM_SPAC3C7.04 (transcription factor): SPAC3C7.04delta (deletion, cell growth assay) PMID:37787768
- rps403 (40S ribosomal protein eS4): rps403delta (deletion, cell growth assay) PMID:37787768
- rps1702 (40S ribosomal protein eS17): rps1702delta (deletion, cell growth assay) PMID:37787768
- gap1 (GTPase-activating protein Gap1): gap1delta (deletion, cell growth assay) PMID:37787768
- rps401 (40S ribosomal protein eS4): rps401delta (deletion, cell growth assay) PMID:37787768
- vsb1 (sulfate transporter): vsb1delta (deletion, cell growth assay) PMID:37787768
- dsc3 (protein dsc3): dsc3delta (deletion, cell growth assay) PMID:37787768
- hht2 (histone H3 h3.2): hht2delta (deletion, cell growth assay) PMID:37787768
- SPOM_SPBPB10D8.05C (transporter): ssu2delta (deletion, cell growth assay) PMID:37787768
- rpl15 (60S ribosomal protein eL15): rpl15delta (deletion, cell growth assay) PMID:37787768
- meu10 (GPI-anchored protein Meu10): meu10delta (deletion, cell growth assay) PMID:37787768
- bud20 (zinc finger ribosome biogenesis protein): bud20delta (deletion, cell growth assay) PMID:37787768
- rpl1902 (60S ribosomal protein L19): rpl1902delta (deletion, cell growth assay) PMID:37787768
- dcc1 (Ctf18 RFC-like complex subunit Dcc1): dcc1delta (deletion, cell growth assay) PMID:37787768
- rps402 (40S ribosomal protein eS4): rps402delta (deletion, cell growth assay) PMID:37787768
- rox3 (mediator complex subunit Med19): rox3delta (deletion, cell growth assay) PMID:37787768
- uve1 (endonuclease Uve1): uve1delta (deletion, cell growth assay) PMID:37787768
- SPOM_SPCC191.10 (uncharacterized protein): SPCC191.10delta (deletion, cell growth assay) PMID:37787768
- kin1 (MARK/PAR-1 kinase Kin1): kin1delta (deletion, cell growth assay) PMID:37787768
- yox1 (MBF complex corepressor Yox1): yox1delta (deletion, cell growth assay) PMID:37787768
- fhl1 (DNA-binding forkhead transcription factor for ribosomal proteins Fhl1): fhl1delta (deletion, cell growth assay) PMID:37787768
- ppk6 (serine/threonine protein kinase Ppk6): ppk6delta (deletion, cell growth assay) PMID:37787768
- ccs1 (superoxide dismutase Cu chaperone Ccs1): ccs1delta (deletion, cell growth assay) PMID:37787768
- mrh5 (RNA helicase): mrh5delta (deletion, cell growth assay) PMID:37787768
- arf6 (ADP-ribosylation factor-like protein Arf6): arf6delta (deletion, cell growth assay) PMID:37787768
- rpl3703 (60S ribosomal protein eL37): rpl3703delta (deletion, cell growth assay) PMID:37787768
- mik1 (M phase inhibitor protein kinase Mik1): mik1delta (deletion, cell growth assay) PMID:37787768
- rpl2702 (60S ribosomal protein eL27): rpl2702delta (deletion, cell growth assay) PMID:37787768
- SPOM_SPCC1494.08C (uncharacterized protein): SPCC1494.08cdelta (deletion, cell growth assay) PMID:37787768
- gem1 (ERMES complex GTPase subunit Gem1): gem1delta (deletion, cell growth assay) PMID:37787768
- rps1701 (40S ribosomal protein eS17): rps1701delta (deletion, cell growth assay) PMID:37787768
- rpl901 (60S ribosomal protein L9): rpl901delta (deletion, cell growth assay) PMID:37787768
- SPOM_SPBC9B6.11C (CCR4/nocturin family endoribonuclease): SPBC9B6.11cdelta (deletion, cell growth assay) PMID:37787768
- rnp24 (RNA-binding protein Rnp24): rnp24delta (deletion, cell growth assay) PMID:37787768
- ltv1 (ribosome biogenesis protein Ltv1): ltv1delta (deletion, cell growth assay) PMID:37787768
- urg3 (protein urg3): urg3delta (deletion, cell growth assay) PMID:37787768
- mim1 (MIM complex subunit Mim1): mim1delta (deletion, cell growth assay) PMID:37787768
- ubi5 (ubiquitin-40S ribosomal protein S31 fusion protein): ubi5delta (deletion, cell growth assay) PMID:37787768
- idn1 (gluconokinase): idn1delta (deletion, cell growth assay) PMID:37787768
- dre4 (splicing-associated factor Dre4): dre4delta (deletion, cell growth assay) PMID:37787768
- rps101 (40S ribosomal protein eS1): rps101delta (deletion, cell growth assay) PMID:37787768
- hpz2 (zf PARP type zinc finger protein Hpz2): hpz2delta (deletion, cell growth assay) PMID:37787768
- rpl1801 (60S ribosomal protein L18): rpl1801delta (deletion, cell growth assay) PMID:37787768
- rbd2 (rhomboid protease Rbd2): rbd2delta (deletion, cell growth assay) PMID:37787768
- gsk31 (serine/threonine protein kinase Gsk31): gsk31delta (deletion, cell growth assay) PMID:37787768
- bst1 (GPI inositol deacylase): bst1delta (deletion, cell growth assay) PMID:37787768
- ftp105 (Ubp5 interacting protein Ftp10): hid1delta (deletion, cell growth assay) PMID:37787768
- nop52 (Nop52 family nucleolar protein): nop52delta (deletion, cell growth assay) PMID:37787768
- nep1 (NEDD8 protease Nep1): nep1delta (deletion, cell growth assay) PMID:37787768
- rps801 (40S ribosomal protein eS8): rps801delta (deletion, cell growth assay) PMID:37787768
- dsc4 (DSC E3 ubiquitin ligase complex subunit Dsc4): dsc4delta (deletion, cell growth assay) PMID:37787768
- cdr1 (serine/threonine protein kinase (NIM1 family) Cdr1/Nim1): cdr1delta (deletion, cell growth assay) PMID:37787768
- mga2 (IPT/TIG ankyrin repeat-containing transcription regulator): mga2delta (deletion, cell growth assay) PMID:37787768
- mmp2 (endopeptidase catalytic subunit): mmp2delta (deletion, cell growth assay) PMID:37787768
- SPOM_SPBPB10D8.07C (transporter): ssu4delta (deletion, cell growth assay) PMID:37787768
- cip2 (RNA-binding protein Cip2): cip2delta (deletion, cell growth assay) PMID:37787768
- rpl2002 (60S ribosomal protein eL20): rpl2002delta (deletion, cell growth assay) PMID:37787768
- ski2 (Ski complex RNA helicase Ski2): ski2delta (deletion, cell growth assay) PMID:37787768
- ssn6 (transcriptional corepressor Ssn6): ssn6delta (deletion, cell growth assay) PMID:37787768
- rpl2102 (60S ribosomal protein eL21): rpl2102delta (deletion, cell growth assay) PMID:37787768
- cph1 (Clr6 histone deacetylase-associated PHD protein-1 Cph1): cph1delta (deletion, cell growth assay) PMID:37787768
- lem2 (LEM domain nuclear inner membrane protein Heh1/Lem2): lem2delta (deletion, cell growth assay) PMID:37787768
- mug165 (protein mug165): mug165delta (deletion, cell growth assay) PMID:37787768
- rpl3702 (60S ribosomal protein eL37): rpl3702delta (deletion, cell growth assay) PMID:37787768
- rpl1002 (60S ribosomal protein L10): rpl1002delta (deletion, cell growth assay) PMID:37787768
- srb11 (cyclin CycC-like Srb mediator subunit Srb11): srb11delta (deletion, cell growth assay) PMID:37787768
- rpl1702 (60S ribosomal protein uL22): rpl1702delta (deletion, cell growth assay) PMID:37787768
- sre2 (membrane-tethered transcription factor): sre2delta (deletion, cell growth assay) PMID:37787768
- nmd5 (karyopherin): nmd5delta (deletion, cell growth assay) PMID:37787768
- pfd6 (prefoldin subunit 6): pfd6delta (deletion, cell growth assay) PMID:37787768
- rga4 (Rho-type GTPase-activating protein Rga4): rga4delta (deletion, cell growth assay) PMID:37787768
- SPOM_SPAC22G7.03 (uncharacterized protein): SPAC22G7.03delta (deletion, cell growth assay) PMID:37787768
- SPOM_SPBC713.09 (uncharacterized protein): SPBC713.09delta (deletion, cell growth assay) PMID:37787768
- odr1 (haloacid dehalogenase-like hydrolase): odr1delta (deletion, cell growth assay) PMID:37787768
- cap1 (adenylyl cyclase-associated protein Cap1): cap1delta (deletion, cell growth assay) PMID:37787768
- sim3 (CENP-A chaperone, NASP family, Sim3): sim3delta (deletion, cell growth assay) PMID:37787768
- atp2 (F1F0 ATP synthase subunit beta): atp2delta (deletion, cell growth assay) PMID:37787768
- hrp1 (CENP-A chaperone, CHD family Hrp1): hrp1delta (deletion, cell growth assay) PMID:37787768
- rsm1 (zinc finger C3HC-type containing RNA export factor Rsm1): rsm1delta (deletion, cell growth assay) PMID:37787768
- rps1102 (40S ribosomal protein uS17): rps1102delta (deletion, cell growth assay) PMID:37787768
